Organism: Homo sapiens
Source: DisGeNET, all sources
Class: Finding

Score 0.1 to 0.3 (16):
- APC (APC regulator of Wnt signaling pathway)
- BRCA1 (BRCA1 DNA repair associated)
- COL11A1 (collagen type XI alpha 1 chain)
- GPC4 (glypican 4)
- NFIX (nuclear factor I X)
- RPS7 (ribosomal protein S7)
- SMARCB1 (SWI/SNF related BAF chromatin remodeling complex subunit B1)
- NAA10 (N-alpha-acetyltransferase 10, NatA catalytic subunit)
- NOG (noggin)
- ABCC9 (ATP binding cassette subfamily C member 9)
- DENND5A (DENN domain containing 5A)
- NSUN2 (NOP2/Sun RNA methyltransferase 2)
- WDR26 (WD repeat domain 26)
- STRADA (STE20 related adaptor alpha)
- TOE1 (target of EGR1, exonuclease)
- ANTXR2 (ANTXR cell adhesion molecule 2)

Disease: Thick upper lip vermilion
UMLS: C1846423
